# REACTOME_NITRIC_OXIDE_STIMULATES_GUANYLATE_CYCLASE

Organism: Mus musculus
Source: MSigDB 2026.2.Mm, Reactome pathways

Nitric oxide stimulates guanylate cyclase

Members (13):
- Gm45837
- Irag1 (inositol 1,4,5-triphosphate receptor associated 1)
- Itpr1 (inositol 1,4,5-trisphosphate receptor 1)
- Nos1 (nitric oxide synthase 1, neuronal)
- Nos2 (nitric oxide synthase 2, inducible)
- Nos3 (nitric oxide synthase 3, endothelial cell)
- Pde10a (phosphodiesterase 10A)
- Pde11a (phosphodiesterase 11A)
- Pde1a (phosphodiesterase 1A, calmodulin-dependent)
- Pde1b (phosphodiesterase 1B, Ca2+-calmodulin dependent)
- Pde5a (phosphodiesterase 5A, cGMP-specific)
- Pde9a (phosphodiesterase 9A)
- Prkg1 (protein kinase, cGMP-dependent, type I)

Exact source: R-MMU-392154
